# erythrocyte differentiation

Organism: Homo sapiens
Source: miEAA, miRPathDB GO Biological process mature

microRNAs (30):
hsa-miR-106a-5p hsa-miR-106b-5p hsa-miR-1179 hsa-miR-125a-5p hsa-miR-125b-5p hsa-miR-126-5p hsa-miR-135b-5p hsa-miR-145-5p hsa-miR-155-5p hsa-miR-17-5p hsa-miR-181a-5p hsa-miR-199a-5p hsa-miR-19a-3p hsa-miR-200a-3p hsa-miR-205-5p hsa-miR-20a-5p hsa-miR-20b-5p hsa-miR-21-5p hsa-miR-221-3p hsa-miR-222-3p hsa-miR-223-3p hsa-miR-27a-3p hsa-miR-3160-3p hsa-miR-324-3p hsa-miR-34b-5p
hsa-miR-494-3p hsa-miR-548n hsa-miR-582-5p hsa-miR-652-3p hsa-miR-9-5p
